GO term: proteoglycan metabolic process
Species: Macaca mulatta
Database: Gene Ontology annotations
Description: The chemical reactions and pathways involving proteoglycans, any glycoprotein in which the carbohydrate units are glycosaminoglycans.
Identifier: GO:0006029
Synonyms: proteoglycan metabolism
Parent terms: is a glycoprotein metabolic process
Child terms with annotated genes: proteoglycan biosynthetic process (55); proteoglycan catabolic process (21); heparan sulfate proteoglycan metabolic process (35); heparin proteoglycan metabolic process (10); keratan sulfate proteoglycan metabolic process (4); chondroitin sulfate proteoglycan metabolic process (28); dermatan sulfate proteoglycan metabolic process (11)
Aspect: biological process
Evidence codes: IEA electronic annotation

Genes annotated directly (2):
- B4GALT7 (beta-1,4-galactosyltransferase 7): involved in, IEA
- ADAMTS12 (ADAM metallopeptidase with thrombospondin type 1 motif 12): involved in, IEA

Further genes annotated to more specific terms (77):
- CHSY1 (chondroitin sulfate synthase 1)
- IDUA (alpha-L-iduronidase)
- UST (uronyl 2-sulfotransferase)
- EXTL3 (exostosin like glycosyltransferase 3)
- BMPR2 (bone morphogenetic protein receptor type 2)
- CHST14 (carbohydrate sulfotransferase 14)
- ADAMTS4 (ADAM metallopeptidase with thrombospondin type 1 motif 4)
- GLB1 (galactosidase beta 1)
- GPC1 (glypican 1)
- HEXB (hexosaminidase subunit beta)
- HS2ST1 (heparan sulfate 2-O-sulfotransferase 1)
- CHST13 (carbohydrate sulfotransferase 13)
- CHPF2 (chondroitin polymerizing factor 2)
- NDST4 (N-deacetylase and N-sulfotransferase 4)
- LOC114673061
- ADAMTS20 (ADAM metallopeptidase with thrombospondin type 1 motif 20)
- CANT1 (calcium activated nucleotidase 1)
- PXYLP1 (2-phosphoxylose phosphatase 1)
- GLCE (glucuronic acid epimerase)
- IDS (iduronate 2-sulfatase)
- HS3ST4 (heparan sulfate-glucosamine 3-sulfotransferase 4)
- B3GAT3 (beta-1,3-glucuronyltransferase 3)
- CHSY3 (chondroitin sulfate synthase 3)
- HS3ST6 (heparan sulfate-glucosamine 3-sulfotransferase 6)
- SGSH (N-sulfoglucosamine sulfohydrolase)
- NDST1 (N-deacetylase and N-sulfotransferase 1)
- EXTL1 (exostosin like glycosyltransferase 1)
- NAGLU (N-acetyl-alpha-glucosaminidase)
- B3GALT6 (beta-1,3-galactosyltransferase 6)
- HYAL1 (hyaluronidase 1)
- CHST6 (carbohydrate sulfotransferase 6)
- ANGPT1 (angiopoietin 1)
- DSE (dermatan sulfate epimerase)
- CHST7 (carbohydrate sulfotransferase 7)
- CHST10 (carbohydrate sulfotransferase 10)
- SULF2 (sulfatase 2)
- SLC10A7 (solute carrier family 10 member 7)
- UGDH (UDP-glucose 6-dehydrogenase)
- B3GNT7 (UDP-GlcNAc:betaGal beta-1,3-N-acetylglucosaminyltransferase 7)
- SULF1 (sulfatase 1)
- CHST3 (carbohydrate sulfotransferase 3)
- CHPF (chondroitin polymerizing factor)
- BMPR1B (bone morphogenetic protein receptor type 1B)
- XYLT1 (xylosyltransferase 1)
- HS6ST2 (heparan sulfate 6-O-sulfotransferase 2)
- NDST2 (N-deacetylase and N-sulfotransferase 2)
- HYAL4 (hyaluronidase 4)
- B3GAT1 (beta-1,3-glucuronyltransferase 1)
- CHST9 (carbohydrate sulfotransferase 9)
- EXT2 (exostosin glycosyltransferase 2)
- CSGALNACT2 (chondroitin sulfate N-acetylgalactosaminyltransferase 2)
- DSEL (dermatan sulfate epimerase like)
- SLC35B2 (solute carrier family 35 member B2)
- CHST12 (carbohydrate sulfotransferase 12)
- CHST8 (carbohydrate sulfotransferase 8)
- POMK (protein O-mannose kinase)
- HPSE (heparanase)
- HEXA (hexosaminidase subunit alpha)
- HS3ST5 (heparan sulfate-glucosamine 3-sulfotransferase 5)
- NDST3 (N-deacetylase and N-sulfotransferase 3)
- CHST1 (carbohydrate sulfotransferase 1)
- APRT (adenine phosphoribosyltransferase)
- XYLT2 (xylosyltransferase 2)
- HS6ST3 (heparan sulfate 6-O-sulfotransferase 3)
- IGF1 (insulin like growth factor 1)
- HS3ST3A1 (heparan sulfate-glucosamine 3-sulfotransferase 3A1)
- CSGALNACT1 (chondroitin sulfate N-acetylgalactosaminyltransferase 1)
- HS6ST1 (heparan sulfate 6-O-sulfotransferase 1)
- HS3ST1 (heparan sulfate-glucosamine 3-sulfotransferase 1)
- CHST11 (carbohydrate sulfotransferase 11)
- HS3ST2 (heparan sulfate-glucosamine 3-sulfotransferase 2)
- FAM20B (FAM20B glycosaminoglycan xylosylkinase)
- ARSB (arylsulfatase B)
- GUSBA (glucuronidase, beta, a)
- B3GAT2 (beta-1,3-glucuronyltransferase 2)
- EXT1 (exostosin glycosyltransferase 1)
- GNS (glucosamine (N-acetyl)-6-sulfatase)
